Organism: Homo sapiens
Source: Enrichr library Enrichr Users Contributed Lists 2020
Set type: gene lists contributed by users
Resource: https://maayanlab.cloud/Enrichr

Genes (97):
- MRC1 (mannose receptor C-type 1)
- MYO1F (myosin IF)
- CD33 (CD33 molecule)
- EVI2B (ecotropic viral integration site 2B)
- TNFSF12-TNFSF13 (TNFSF12-TNFSF13 readthrough)
- LY86 (lymphocyte antigen 86)
- SELPLG (selectin P ligand)
- PECAM1 (platelet and endothelial cell adhesion molecule 1)
- CPA3 (carboxypeptidase A3)
- ALOX5AP (arachidonate 5-lipoxygenase activating protein)
- BTK (Bruton tyrosine kinase)
- HRH4 (histamine receptor H4)
- LST1 (leukocyte specific transcript 1)
- FCN2 (ficolin 2)
- DPEP2 (dipeptidase 2)
- RXFP2 (relaxin family peptide receptor 2)
- SIGLEC10 (sialic acid binding Ig like lectin 10)
- TNFSF13 (TNF superfamily member 13)
- DNAJC5B (DnaJ heat shock protein family (Hsp40) member C5 beta)
- TNFSF12 (TNF superfamily member 12)
- NCKAP1L (NCK associated protein 1 like)
- ALOX5 (arachidonate 5-lipoxygenase)
- ACP5 (acid phosphatase 5, tartrate resistant)
- MNDA (myeloid cell nuclear differentiation antigen)
- MS4A2 (membrane spanning 4-domains A2)
- CXCR2 (C-X-C motif chemokine receptor 2)
- PRAM1 (PML-RARA regulated adaptor molecule 1)
- GPD1 (glycerol-3-phosphate dehydrogenase 1)
- CD300C (CD300c molecule)
- HPGDS (hematopoietic prostaglandin D synthase)
- SPI1 (Spi-1 proto-oncogene)
- RASGRP4 (RAS guanyl releasing protein 4)
- CTSG (cathepsin G)
- PYHIN1 (pyrin and HIN domain family member 1)
- SERPINB10 (serpin family B member 10)
- TLR4 (toll like receptor 4)
- NLRC4 (NLR family CARD domain containing 4)
- KBTBD8 (kelch repeat and BTB domain containing 8)
- SLC37A2 (solute carrier family 37 member 2)
- SCIMP (SLP adaptor and CSK interacting membrane protein)
- RAB44 (RAB44, member RAS oncogene family)
- SIGLEC11 (sialic acid binding Ig like lectin 11)
- DCSTAMP (dendrocyte expressed seven transmembrane protein)
- JPH4 (junctophilin 4)
- CD300LF (CD300 molecule like family member f)
- SIRPD (signal regulatory protein delta)
- MS4A7 (membrane spanning 4-domains A7)
- CLEC4A (C-type lectin domain family 4 member A)
- FGD2 (FYVE, RhoGEF and PH domain containing 2)
- CCL15 (C-C motif chemokine ligand 15)
- LIPA (lipase A, lysosomal acid type)
- CD300LB (CD300 molecule like family member b)
- KRT79 (keratin 79)
- TYROBP (transmembrane immune signaling adaptor TYROBP)
- CD52 (CD52 molecule)
- MCEMP1 (mast cell expressed membrane protein 1)
- ELANE (elastase, neutrophil expressed)
- MEFV (MEFV innate immunity regulator, pyrin)
- PTPRO (protein tyrosine phosphatase receptor type O)
- CR1L (complement C3b/C4b receptor 1 like)
- VSIG4 (V-set and immunoglobulin domain containing 4)
- MPEG1 (macrophage expressed 1)
- GAPT (GRB2 binding adaptor protein, transmembrane)
- SLC24A4 (solute carrier family 24 member 4)
- APOBR (apolipoprotein B receptor)
- RETN (resistin)
- ATP6V0D2 (ATPase H+ transporting V0 subunit d2)
- LRRC25 (leucine rich repeat containing 25)
- CLEC12B (C-type lectin domain family 12 member B)
- CR1 (complement C3b/C4b receptor 1 (Knops blood group))
- RGS18 (regulator of G protein signaling 18)
- FGR (FGR proto-oncogene, Src family tyrosine kinase)
- CCL23 (C-C motif chemokine ligand 23)
- DNASE2B (deoxyribonuclease 2 beta)
- CMTM2 (CKLF like MARVEL transmembrane domain containing 2)
- IGSF6 (immunoglobulin superfamily member 6)
- SLC11A1 (solute carrier family 11 member 1)
- PILRB (paired immunoglobin like type 2 receptor beta)
- CFP (complement factor properdin)
- SIRPG (signal regulatory protein gamma)
- RCBTB2 (RCC1 and BTB domain containing protein 2)
- CD68 (CD68 molecule)
- GMFG (glia maturation factor gamma)
- SIGLEC6 (sialic acid binding Ig like lectin 6)
- TM6SF1 (transmembrane 6 superfamily member 1)
- SIGLEC16 (sialic acid binding Ig like lectin 16 (gene/pseudogene))
- SIRPB1 (signal regulatory protein beta 1)
- ITGAM (integrin subunit alpha M)
- CD101 (CD101 molecule)
- SPN (sialophorin)
- DOK2 (docking protein 2)
- OSCAR (osteoclast associated Ig-like receptor)
- TMEM236 (transmembrane protein 236)
- TIPE2 (TNF alpha induced protein 8 like 2)
- BCL2A1 (BCL2 related protein A1)
- ATP8B4 (ATPase phospholipid transporting 8B4 (putative))
- FCN1 (ficolin 1)

Gene list: EMR3 related
